Transcription factor: CHD7 (chromodomain helicase DNA binding protein 7)
Species: Homo sapiens
Database: TransmiR v3, ChIP-seq

Level 1: binding at a predicted promoter (194):
hsa-mir-1200, hsa-mir-4744, hsa-mir-371a, hsa-mir-4756, hsa-mir-369, hsa-mir-204, hsa-mir-6511a-2, hsa-mir-8076, hsa-mir-4289, hsa-mir-873, hsa-mir-29b-1, hsa-mir-3666, hsa-mir-1231, hsa-mir-18b, hsa-mir-6787, hsa-mir-6772, hsa-mir-5191, hsa-mir-3605, hsa-mir-4317, hsa-mir-10392, hsa-mir-2276, hsa-mir-92a-2, hsa-mir-3921, hsa-mir-1252, hsa-mir-4708,
hsa-mir-519e, hsa-mir-3169, hsa-mir-1228, hsa-mir-1226, hsa-mir-515-1, hsa-mir-129-2, hsa-mir-3134, hsa-mir-548v, hsa-mir-6081, hsa-mir-498, hsa-mir-4450, hsa-mir-30a, hsa-mir-8082, hsa-mir-130a, hsa-mir-9-3, hsa-mir-4768, hsa-mir-3680-2, hsa-mir-6775, hsa-mir-4709, hsa-mir-10396a, hsa-mir-4260, hsa-mir-8075, hsa-mir-4795, hsa-mir-6134, hsa-mir-1243,
hsa-mir-606, hsa-mir-3529, hsa-mir-4441, hsa-mir-10526, hsa-mir-4803, hsa-mir-3180-3, hsa-mir-1302-3, hsa-mir-6730, hsa-mir-1234, hsa-mir-3648-2, hsa-mir-2467, hsa-mir-541, hsa-mir-675, hsa-mir-126, hsa-mir-125b-1, hsa-mir-26b, hsa-mir-5194, hsa-mir-663a, hsa-mir-6796, hsa-mir-4447, hsa-mir-4486, hsa-mir-24-1, hsa-mir-4728, hsa-mir-4796, hsa-mir-3915,
hsa-mir-4665, hsa-mir-19b-2, hsa-mir-3914-1, hsa-mir-3913-2, hsa-mir-372, hsa-mir-4694, hsa-mir-6721, hsa-mir-208b, hsa-mir-12119, hsa-mir-4640, hsa-mir-6800, hsa-let-7c, hsa-mir-4773-1, hsa-mir-3678, hsa-mir-3173, hsa-mir-512-1, hsa-mir-639, hsa-mir-512-2, hsa-mir-9851, hsa-mir-3143, hsa-mir-519c, hsa-mir-6724-4, hsa-mir-568, hsa-mir-6868, hsa-mir-4751,
hsa-mir-3150a, hsa-mir-656, hsa-mir-2114, hsa-mir-548ae-2, hsa-mir-96, hsa-mir-3917, hsa-mir-4802, hsa-mir-373, hsa-mir-193a, hsa-mir-659, hsa-mir-4440, hsa-mir-320c-1, hsa-mir-7978, hsa-mir-12136, hsa-mir-99a, hsa-mir-6068, hsa-mir-6859-2, hsa-mir-106a, hsa-mir-363, hsa-mir-3674, hsa-mir-377, hsa-mir-515-2, hsa-mir-4460, hsa-mir-4465, hsa-mir-412,
hsa-mir-636, hsa-mir-1302-10, hsa-mir-4503, hsa-mir-4472-2, hsa-mir-4290, hsa-mir-6835, hsa-mir-4444-1, hsa-mir-4258, hsa-mir-1302-2, hsa-mir-409, hsa-mir-520a, hsa-mir-1303, hsa-mir-548j, hsa-mir-20b, hsa-mir-183, hsa-mir-1302-11, hsa-mir-125b-2, hsa-mir-146b, hsa-mir-4750, hsa-mir-520e, hsa-mir-5004, hsa-mir-410, hsa-mir-10396b, hsa-mir-4681, hsa-mir-6770-2,
hsa-mir-124-2, hsa-mir-526b, hsa-mir-1323, hsa-mir-1284, hsa-mir-936, hsa-mir-4451, hsa-mir-1262, hsa-mir-5011, hsa-mir-29a, hsa-mir-4660, hsa-mir-548b, hsa-mir-3190, hsa-mir-548ah, hsa-mir-6516, hsa-mir-219a-1, hsa-mir-876, hsa-mir-5692b, hsa-mir-670, hsa-mir-6131, hsa-mir-6829, hsa-mir-5696, hsa-mir-21, hsa-mir-1282, hsa-mir-613, hsa-mir-1283-1,
hsa-mir-3180-2, hsa-mir-10394, hsa-mir-520f, hsa-mir-548ao, hsa-mir-23b, hsa-mir-4754, hsa-mir-7107, hsa-mir-4495, hsa-mir-4740, hsa-mir-3913-1, hsa-mir-3681, hsa-mir-27b, hsa-mir-3199-1, hsa-mir-6724-2, hsa-mir-1302-9, hsa-mir-3198-2, hsa-mir-548f-5, hsa-mir-335, hsa-mir-3124

Level 2: binding at a promoter supported by high-throughput data (204):
hsa-let-7a-1, hsa-let-7a-2, hsa-let-7d, hsa-let-7f-1, hsa-mir-100, hsa-mir-103a-2, hsa-mir-1180, hsa-mir-1227, hsa-mir-1251, hsa-mir-1254-1, hsa-mir-1255b-2, hsa-mir-1289-1, hsa-mir-135a-2, hsa-mir-1825, hsa-mir-1909, hsa-mir-2278, hsa-mir-2909, hsa-mir-302a, hsa-mir-302b, hsa-mir-302c, hsa-mir-302d, hsa-mir-30b, hsa-mir-30c-1, hsa-mir-30d, hsa-mir-30e,
hsa-mir-3115, hsa-mir-3119-2, hsa-mir-3121, hsa-mir-3122, hsa-mir-3130-2, hsa-mir-3136, hsa-mir-3138, hsa-mir-3140, hsa-mir-3146, hsa-mir-3153, hsa-mir-3177, hsa-mir-3179-1, hsa-mir-3179-4, hsa-mir-3192, hsa-mir-3199-2, hsa-mir-320a, hsa-mir-339, hsa-mir-3607, hsa-mir-3609, hsa-mir-3610, hsa-mir-3611, hsa-mir-3620, hsa-mir-3651, hsa-mir-3653, hsa-mir-3654,
hsa-mir-3656, hsa-mir-3657, hsa-mir-3662, hsa-mir-367, hsa-mir-3677, hsa-mir-3691, hsa-mir-378j, hsa-mir-3909, hsa-mir-3936, hsa-mir-3939, hsa-mir-3940, hsa-mir-3942, hsa-mir-4293, hsa-mir-4304, hsa-mir-4315-1, hsa-mir-4434, hsa-mir-4435-1, hsa-mir-4435-2, hsa-mir-4438, hsa-mir-4449, hsa-mir-4453, hsa-mir-4467, hsa-mir-4482, hsa-mir-4485, hsa-mir-4504,
hsa-mir-4515, hsa-mir-4534, hsa-mir-4639, hsa-mir-4641, hsa-mir-4642, hsa-mir-4644, hsa-mir-4647, hsa-mir-4651, hsa-mir-4653, hsa-mir-4655, hsa-mir-4658, hsa-mir-4691, hsa-mir-4706, hsa-mir-4720, hsa-mir-4721, hsa-mir-4723, hsa-mir-4727, hsa-mir-4730, hsa-mir-4738, hsa-mir-4749, hsa-mir-4762, hsa-mir-4765, hsa-mir-4777, hsa-mir-4779, hsa-mir-4782,
hsa-mir-4800, hsa-mir-484, hsa-mir-499a, hsa-mir-5000, hsa-mir-5001, hsa-mir-5009, hsa-mir-5089, hsa-mir-5090, hsa-mir-5091, hsa-mir-5094, hsa-mir-548al, hsa-mir-548aw, hsa-mir-548d-1, hsa-mir-548o-2, hsa-mir-553, hsa-mir-558, hsa-mir-5581, hsa-mir-5582, hsa-mir-5585, hsa-mir-559, hsa-mir-562, hsa-mir-564, hsa-mir-5687, hsa-mir-5695, hsa-mir-5706,
hsa-mir-582, hsa-mir-590, hsa-mir-601, hsa-mir-6070, hsa-mir-6073, hsa-mir-6079, hsa-mir-611, hsa-mir-623, hsa-mir-628, hsa-mir-648, hsa-mir-6505, hsa-mir-6506, hsa-mir-6508, hsa-mir-6514, hsa-mir-658, hsa-mir-664a, hsa-mir-6719, hsa-mir-6747, hsa-mir-6749, hsa-mir-6750, hsa-mir-6751, hsa-mir-6752, hsa-mir-6758, hsa-mir-6759, hsa-mir-6770-3,
hsa-mir-6778, hsa-mir-6780a, hsa-mir-6780b, hsa-mir-6786, hsa-mir-6789, hsa-mir-6790, hsa-mir-6797, hsa-mir-6801, hsa-mir-6802, hsa-mir-6803, hsa-mir-6804, hsa-mir-6806, hsa-mir-6807, hsa-mir-6810, hsa-mir-6818, hsa-mir-6820, hsa-mir-6822, hsa-mir-6823, hsa-mir-6824, hsa-mir-6831, hsa-mir-6832, hsa-mir-6833, hsa-mir-6834, hsa-mir-6842, hsa-mir-6848,
hsa-mir-6849, hsa-mir-6850, hsa-mir-6852, hsa-mir-6853, hsa-mir-6854, hsa-mir-6856, hsa-mir-6859-1, hsa-mir-6859-3, hsa-mir-6869, hsa-mir-6873, hsa-mir-6877, hsa-mir-6879, hsa-mir-6882, hsa-mir-6885, hsa-mir-6889, hsa-mir-7106, hsa-mir-7113, hsa-mir-7150, hsa-mir-761, hsa-mir-7705, hsa-mir-7974, hsa-mir-8072, hsa-mir-8077, hsa-mir-877, hsa-mir-922,
hsa-mir-937, hsa-mir-939, hsa-mir-940, hsa-mir-95
